Bartter disease type 4b
Homo sapiens, Alliance of Genome Resources disease annotations

A Bartter disease that has material basis in simultaneous mutation in both the CLCNKA and CLCNKB genes.

Identifier: DOID:0110146
Synonyms: BARTS4B; Bartter Syndrome, Infantile, with Sensorineural Deafness; Bartter Syndrome, Type 4B; Bartter syndrome, type 4b, digenic; BARTTER SYNDROME, TYPE 4B, NEONATAL, WITH SENSORINEURAL DEAFNESS; BARTTER SYNDROME, TYPE 4B, WITH SENSORINEURAL DEAFNESS
Parent terms: is a sensorineural hearing loss; is a Bartter disease
Evidence codes: IAGP association of genotype and phenotype

Associated genes (2):
- CLCNKB (chloride voltage-gated channel Kb): implicated, IAGP
- CLCNKA (chloride voltage-gated channel Ka): implicated, IAGP
